Organism: Rattus norvegicus
Source: Rat Genome Database disease ontology annotations
Evidence codes: ISO sequence orthology

Genes annotated directly (1):
- Fzd6 (frizzled class receptor 6): ISO from ClinVar PMID:25741868

Further genes annotated to more specific terms (12):
Arid1b Ctsk Ep300 Gatad2b Gjb6 Gnas Map3k7 Ntrk1 Psat1 Srebf2 Tinf2 Tp63

Disease: Onycholysis
Separation of nail plate from the underlying nail bed. It can be a sign of skin disease, infection (such as ONYCHOMYCOSIS) or tissue injury.
Identifier: DOID:9000584
Synonyms: Onycholyses; Photo-onycholyses; Photo onycholysis
Parent terms: is a nail disease
Child terms with annotated genes: nonsyndromic congenital nail disorder 9 (12)
